Organism: Canis lupus familiaris
Source: Gene Ontology annotations
Aspect: biological process
Evidence codes: IEA electronic annotation; ISS sequence or structural similarity

Genes annotated directly (1):
- NAXE (NAD(P)HX epimerase): involved in, IEA; ISS

Further genes annotated to more specific terms (1):
PTPRC

GO term: membrane raft distribution
The process that establishes the spatial arrangement of membrane rafts within a cellular membrane.
Identifier: GO:0031580
Synonyms: lipid raft distribution
Parent terms: is a membrane raft organization; is a membrane raft localization
Child terms with annotated genes: plasma membrane raft distribution (1)
